posterior midgut primordium (part 4 of 4)
Drosophila melanogaster, Alliance of Genome Resources curated wild-type expression

The primordium that will develop into the posterior midgut of both larva and adult. This forms from the endodermal component of the amnioproctodeal invagination when it undergoes an epithelial-to-mesenchymal transition during stage 10 and so becomes distinct from the hindgut primordium with which it was previously contiguous. This primordium forms two lobes that extend laterally on either side of the yolk. During early stage 11, the interstitial cell precursors delaminate from the tip of the primordium. During stage 11/12 the precursors of the adult posterior midgut become distinct and the remaining primordium undergoes a mesenchymal to epithelial transition after which (during stage 12) fusion of anterior and posterior midgut primordia begins, forming the fused midgut primordium.

Identifier: FBbt:10005329
Parent terms: is a embryonic/larval midgut primordium; is a posterior endoderm derivative; part of late extended germ band embryo

Genes expressed here, continued:
- Pits: (embryonic stage 13, immunohistochemistry) PMID:27622813; (embryonic stage 10, immunohistochemistry) PMID:27622813; 3 more
- Pitslre: (embryonic stage 12, RNA in situ); (embryonic stage 11, RNA in situ)
- PNPase: (embryonic stage 11, RNA in situ); (embryonic stage 12, RNA in situ)
- pod1: (embryonic stage 11, RNA in situ); (embryonic stage 12, RNA in situ)
- PolD1: (embryonic stage 11, RNA in situ); (embryonic stage 12, RNA in situ)
- PolQ: (embryonic stage 11, RNA in situ); (embryonic stage 12, RNA in situ)
- Polr1B: (embryonic stage 12, RNA in situ); (embryonic stage 11, RNA in situ)
- Polr1E: (embryonic stage 11, RNA in situ); (embryonic stage 12, RNA in situ)
- Polr2E: (embryonic stage 12, RNA in situ); (embryonic stage 11, RNA in situ)
- Polr2H (RNA polymerase II, I and III subunit H): (embryonic stage 12, RNA in situ); (embryonic stage 11, RNA in situ)
- Polr2K: (embryonic stage 12, RNA in situ); (embryonic stage 11, RNA in situ)
- Polr3I: (embryonic stage 11, RNA in situ); (embryonic stage 12, RNA in situ)
- pont: (embryonic stage 12, RNA in situ); (embryonic stage 11, RNA in situ)
- Pop2: (embryonic stage 12, RNA in situ); (embryonic stage 11, RNA in situ)
- porin: (embryonic stage 12, RNA in situ); (embryonic stage 11, RNA in situ)
- PpD3: (embryonic stage 12, RNA in situ); (embryonic stage 11, RNA in situ)
- ppl: (embryonic stage 11, RNA in situ); (embryonic stage 12, RNA in situ)
- PQBP1 (Poly-glutamine tract binding protein 1): (embryonic stage 12, RNA in situ); (embryonic stage 11, RNA in situ)
- Prat: (embryonic stage 11, RNA in situ); (embryonic stage 12, RNA in situ)
- prg: (embryonic stage 11, RNA in situ); (embryonic stage 12, RNA in situ)
- PRL-1: (embryonic stage 13, RNA in situ) PMID:23641863; (embryonic stage 10, RNA in situ) PMID:23641863; 5 more
- Prosalpha4: (embryonic stage 12, RNA in situ); (embryonic stage 11, RNA in situ)
- Prosalpha6: (embryonic stage 11, RNA in situ); (embryonic stage 12, RNA in situ)
- Prosbeta3: (embryonic stage 12, RNA in situ); (embryonic stage 11, RNA in situ)
- Prosbeta6: (embryonic stage 12, RNA in situ); (embryonic stage 11, RNA in situ)
- Prp16: (embryonic stage 11, RNA in situ); (embryonic stage 12, RNA in situ)
- Prp40: (embryonic stage 12, RNA in situ); (embryonic stage 11, RNA in situ)
- Prx4: (embryonic stage 12, RNA in situ); (embryonic stage 11, RNA in situ)
- Prx5: (embryonic stage 12, RNA in situ); (embryonic stage 11, RNA in situ)
- ps: (embryonic stage 12, RNA in situ); (embryonic stage 11, RNA in situ)
- Psa: (embryonic stage 11, RNA in situ); (embryonic stage 12, RNA in situ)
- pths: (embryonic stage 12, RNA in situ); (embryonic stage 11, RNA in situ)
- Ptpmeg: (embryonic stage 11, RNA in situ); (embryonic stage 12, RNA in situ)
- Ptx1 (Ptx1): (early extended germ band stage, RNA in situ) PMID:9431811; (embryonic stage 9, RNA in situ) PMID:9431811; 7 more
- pug: (embryonic stage 11, RNA in situ); (embryonic stage 12, RNA in situ)
- puml: (embryonic stage 12, RNA in situ); (embryonic stage 11, RNA in situ)
- Pus7: (embryonic stage 12, RNA in situ); (embryonic stage 11, RNA in situ)
- put: (embryonic stage 11, RNA in situ); (embryonic stage 12, RNA in situ)
- pxb: (embryonic stage 12, RNA in situ); (embryonic stage 11, RNA in situ)
- Pxn: (embryonic stage 12, RNA in situ); (embryonic stage 11, RNA in situ)
- r-l: (embryonic stage 11, RNA in situ); (embryonic stage 12, RNA in situ)
- Rab5: (embryonic stage 12, RNA in situ); (embryonic stage 11, RNA in situ)
- RabGGTb: (embryonic stage 12, RNA in situ); (embryonic stage 11, RNA in situ)
- Raf: (embryonic stage 12, RNA in situ); (embryonic stage 11, RNA in situ)
- Ran: (embryonic stage 12, RNA in situ); (embryonic stage 11, RNA in situ)
- RapGAP1: (embryonic stage 12, RNA in situ); (embryonic stage 11, RNA in situ)
- ras: (embryonic stage 12, RNA in situ); (embryonic stage 11, RNA in situ)
- Rbbp5: (embryonic stage 12, RNA in situ); (embryonic stage 11, RNA in situ)
- Rbf: (embryonic stage 11, RNA in situ); (embryonic stage 12, RNA in situ)
- Rbp1: (embryonic stage 12, RNA in situ); (embryonic stage 11, RNA in situ)
- Rbpn-5: (embryonic stage 11, RNA in situ); (embryonic stage 12, RNA in situ)
- Rca1: (early extended germ band stage, RNA in situ) PMID:9000053; (extended germ band stage, RNA in situ) PMID:9000053; 12 more
- Rcc1: (embryonic stage 11, RNA in situ); (embryonic stage 12, RNA in situ)
- red: (embryonic stage 11, RNA in situ); (embryonic stage 12, RNA in situ)
- ref(2)P: (embryonic stage 11, RNA in situ); (embryonic stage 12, RNA in situ)
- REG: (embryonic stage 11, RNA in situ); (embryonic stage 12, RNA in situ)
- Rel: (embryonic stage 11, RNA in situ); (embryonic stage 12, RNA in situ)
- rept: (embryonic stage 11, RNA in situ); (embryonic stage 12, RNA in situ)
- REPTOR: (embryonic stage 11, RNA in situ); (embryonic stage 12, RNA in situ)
- RFeSP: (embryonic stage 12, RNA in situ); (embryonic stage 11, RNA in situ)
- Rga (Regena): (embryonic stage 11, RNA in situ); (embryonic stage 12, RNA in situ)
- rhea: (embryonic stage 12, immunohistochemistry) PMID:12408808
- Rho1: (embryonic stage 11, RNA in situ); (embryonic stage 12, RNA in situ)
- RhoGDI: (embryonic stage 12, RNA in situ); (embryonic stage 11, RNA in situ)
- rib: (embryonic stage 11, RNA in situ); (embryonic stage 12, RNA in situ)
- Rif1: (embryonic stage 12, RNA in situ); (embryonic stage 11, RNA in situ)
- Rift: (embryonic stage 11, RNA in situ); (embryonic stage 12, RNA in situ)
- Rint1 (RAD50 interactor 1): (embryonic stage 11, RNA in situ); (embryonic stage 12, RNA in situ)
- RIOK1: (embryonic stage 11, RNA in situ); (embryonic stage 12, RNA in situ)
- rngo: (embryonic stage 12, RNA in situ); (embryonic stage 11, RNA in situ)
- Rnp4F: (embryonic stage 12, RNA in situ); (embryonic stage 11, RNA in situ)
- RnpS1: (embryonic stage 11, RNA in situ); (embryonic stage 12, RNA in situ)
- RnrL: (embryonic stage 12, RNA in situ); (embryonic stage 11, RNA in situ)
- RnrS: (embryonic stage 11, RNA in situ); (embryonic stage 13, RNA in situ) PMID:10228158; 1 more
- Roe1: (embryonic stage 12, RNA in situ); (embryonic stage 11, RNA in situ)
- rols: (embryonic stage 13, RNA in situ) PMID:16169193; (embryonic stage 11, RNA in situ) PMID:16169193; 3 more
- Rop: (embryonic stage 12, RNA in situ); (embryonic stage 11, RNA in situ)
- row: (embryonic stage 11, RNA in situ); (embryonic stage 12, RNA in situ)
- RPA1: (embryonic stage 12, RNA in situ); (embryonic stage 11, RNA in situ)
- RPA2 (Replication protein A2): (embryonic stage 11, RNA in situ); (embryonic stage 12, RNA in situ)
- RpL13A: (embryonic stage 11, RNA in situ); (embryonic stage 12, RNA in situ)
- RpL3: (embryonic stage 11, RNA in situ); (embryonic stage 12, RNA in situ)
- RpLP0-like: (embryonic stage 11, RNA in situ); (embryonic stage 12, RNA in situ)
- Rpn8: (embryonic stage 12, RNA in situ); (embryonic stage 11, RNA in situ)
- Rpn9: (embryonic stage 11, RNA in situ); (embryonic stage 12, RNA in situ)
- RpS12 (Ribosomal protein S12): (embryonic stage 11, RNA in situ); (embryonic stage 12, RNA in situ)
- RpS15Ab: (embryonic stage 11, RNA in situ); (embryonic stage 12, RNA in situ)
- Rpt5: (embryonic stage 12, RNA in situ); (embryonic stage 11, RNA in situ)
- Rpt6: (embryonic stage 13, RNA in situ) PMID:9738875
- Rrp1: (embryonic stage 12, RNA in situ); (embryonic stage 11, RNA in situ)
- Rrp45 (Rrp45): (embryonic stage 11, RNA in situ); (embryonic stage 12, RNA in situ)
- Rrp5: (embryonic stage 12, RNA in situ); (embryonic stage 11, RNA in situ)
- Rs1: (embryonic stage 12, RNA in situ); (embryonic stage 11, RNA in situ)
- Rsf1: (embryonic stage 12, RNA in situ); (embryonic stage 11, RNA in situ)
- rt: (embryonic stage 10, RNA in situ) PMID:15271988
- Rtel1: (embryonic stage 11, RNA in situ); (embryonic stage 12, RNA in situ)
- RtGEF: (embryonic stage 11, RNA in situ) PMID:9073073
- Rtnl1: (embryonic stage 12, RNA in situ); (embryonic stage 11, RNA in situ)
- rump: (embryonic stage 12, RNA in situ); (embryonic stage 11, RNA in situ)
- Sac1: (embryonic stage 11, RNA in situ); (embryonic stage 12, RNA in situ)
- Sam-S: (embryonic stage 12, RNA in situ); (embryonic stage 11, RNA in situ)
- san: (embryonic stage 11, RNA in situ); (embryonic stage 12, RNA in situ)
- Sar1: (embryonic stage 11, RNA in situ); (embryonic stage 12, RNA in situ)
- Sarm: (embryonic stage 12, RNA in situ); (embryonic stage 11, RNA in situ)
- Sas10: (embryonic stage 11, RNA in situ); (embryonic stage 12, RNA in situ)
- sax: (embryonic stage 11, RNA in situ); (embryonic stage 12, RNA in situ)
- sbb: (embryonic stage 12, RNA in situ); (embryonic stage 11, RNA in situ)
- sc: (embryonic stage 11, RNA in situ); (embryonic stage 12, RNA in situ)
- SC35: (embryonic stage 11, RNA in situ); (embryonic stage 12, RNA in situ)
- scat: (embryonic stage 12, RNA in situ); (embryonic stage 11, RNA in situ)
- scb: (embryonic stage 11, RNA in situ) PMID:9409675
- Sce: (embryonic stage 12, RNA in situ); (embryonic stage 11, RNA in situ)
- Scgbeta: (embryonic stage 8, RNA in situ) PMID:15161095
- schlank: (embryonic stage 11, RNA in situ); (embryonic stage 12, RNA in situ)
- SCOT: (embryonic stage 12, RNA in situ); (embryonic stage 11, RNA in situ)
- ScpX: (embryonic stage 12, RNA in situ); (embryonic stage 11, RNA in situ)
- scramb2: (embryonic stage 9, RNA in situ) PMID:15304339; (embryonic stage 8, RNA in situ) PMID:15304339; 3 more
- ScsbetaG: (embryonic stage 12, RNA in situ); (embryonic stage 11, RNA in situ)
- Sdc: (embryonic stage 12, RNA in situ); (embryonic stage 11, RNA in situ)
- SdhA: (embryonic stage 11, RNA in situ); (embryonic stage 12, RNA in situ)
- SdhB: (embryonic stage 12, RNA in situ); (embryonic stage 11, RNA in situ)
- SdhC (Succinate dehydrogenase, subunit C): (embryonic stage 12, RNA in situ); (embryonic stage 11, RNA in situ)
- Sec13: (embryonic stage 12, RNA in situ); (embryonic stage 11, RNA in situ)
- Sec24CD: (embryonic stage 11, RNA in situ); (embryonic stage 12, RNA in situ)
- Sec6: (embryonic stage 11, RNA in situ); (embryonic stage 12, RNA in situ)
- Sec61beta (Sec61 beta subunit): (embryonic stage 11, RNA in situ); (embryonic stage 12, RNA in situ)
- SelR: (embryonic stage 11, RNA in situ); (embryonic stage 12, RNA in situ)
- Sema1a: (embryonic stage 11, RNA in situ); (embryonic stage 12, RNA in situ)
- Sema5c: (embryonic stage 11, RNA in situ); (embryonic stage 12, RNA in situ) PMID:11458392; 1 more
- sens-2: (embryonic stage 12, RNA in situ); (embryonic stage 11, RNA in situ)
- SERCA: (embryonic stage 12, RNA in situ); (embryonic stage 11, RNA in situ)
- Set: (embryonic stage 11, RNA in situ); (embryonic stage 12, RNA in situ)
- SF2: (embryonic stage 11, RNA in situ); (embryonic stage 12, RNA in situ)
- Sf3b2: (embryonic stage 11, RNA in situ); (embryonic stage 12, RNA in situ)
- Sf3b3 (Splicing factor 3b subunit 3): (embryonic stage 12, RNA in situ); (embryonic stage 11, RNA in situ)
- Sf3b6: (embryonic stage 11, RNA in situ); (embryonic stage 12, RNA in situ)
- Sgt1: (embryonic stage 11, RNA in situ); (embryonic stage 12, RNA in situ)
- shakB: (embryonic stage 13, RNA in situ) PMID:10440730; (embryonic stage 12, RNA in situ) PMID:10440730
- Shmt: (embryonic stage 12, RNA in situ); (embryonic stage 11, RNA in situ)
- Shrm (Shroom): (embryonic stage 12, RNA in situ); (embryonic stage 11, RNA in situ)
- sim: (embryonic stage 9, in situ reporter) PMID:17241775; (embryonic stage 10, in situ reporter) PMID:2242162; 4 more
- Sirt2 (Sirtuin 2): (embryonic stage 12, RNA in situ); (embryonic stage 11, RNA in situ)
- Sk1 (Sphingosine kinase 1): (early extended germ band stage, RNA in situ) PMID:15304339; (embryonic stage 9, RNA in situ) PMID:15304339; 5 more
- Sk2: (embryonic stage 9, RNA in situ) PMID:15304339; (embryonic stage 8, RNA in situ) PMID:15304339; 1 more
- SKIP: (embryonic stage 11, RNA in situ); (embryonic stage 12, RNA in situ)
- Skp2: (embryonic stage 12, RNA in situ); (embryonic stage 11, RNA in situ)
- sktl: (embryonic stage 11, RNA in situ); (embryonic stage 12, RNA in situ)
- sl: (embryonic stage, RNA in situ) PMID:8034716
- sle: (embryonic stage 12, RNA in situ); (embryonic stage 11, RNA in situ)
- Slh: (embryonic stage 11, RNA in situ); (embryonic stage 12, RNA in situ)
- slim: (embryonic stage 11, RNA in situ); (embryonic stage 12, RNA in situ)
- SLIRP1: (embryonic stage 12, RNA in situ); (embryonic stage 11, RNA in situ)
- slmo: (embryonic stage 12, RNA in situ); (embryonic stage 11, RNA in situ)
- sls: (embryonic stage 11, RNA in situ) PMID:10669599
- SMC2 (Structural maintenance of chromosomes 2): (embryonic stage 11, RNA in situ); (embryonic stage 12, RNA in situ)
- Smg5 (Smg5 nonsense mediated mRNA decay factor): (embryonic stage 12, RNA in situ); (embryonic stage 11, RNA in situ)
- smid: (embryonic stage 12, RNA in situ); (embryonic stage 11, RNA in situ)
- Sms: (embryonic stage 12, RNA in situ); (embryonic stage 11, RNA in situ)
- Smyd5: (embryonic stage 12, RNA in situ); (embryonic stage 11, RNA in situ)
- SNF4Agamma: (embryonic stage 11, RNA in situ); (embryonic stage 12, RNA in situ)
- Snp: (embryonic stage 12, RNA in situ); (embryonic stage 11, RNA in situ)
- Snr1: (embryonic stage 11, RNA in situ); (embryonic stage 12, RNA in situ)
- snRNP-U1-70K: (embryonic stage 11, RNA in situ); (embryonic stage 12, RNA in situ)
- snRNP-U1-C: (embryonic stage 11, RNA in situ); (embryonic stage 12, RNA in situ)
- Socs44A: (embryonic stage 11, RNA in situ); (embryonic stage 12, RNA in situ)
- Sod2: (embryonic stage 11, RNA in situ); (embryonic stage 12, RNA in situ)
- Sod3: (embryonic stage 12, RNA in situ); (embryonic stage 11, RNA in situ)
- Sox14: (embryonic stage 11, RNA in situ); (embryonic stage 12, RNA in situ)
- SPARC (Secreted protein, acidic, cysteine-rich): (embryonic stage 11, RNA in situ) PMID:18445681; (embryonic stage 8, immunohistochemistry) PMID:18445681; 2 more
- SpdS: (embryonic stage 11, RNA in situ); (embryonic stage 12, RNA in situ)
- spidey: (embryonic stage 12, RNA in situ); (embryonic stage 11, RNA in situ)
- spir: (embryonic stage 11, RNA in situ); (embryonic stage 12, RNA in situ)
- Sply: (embryonic stage 9, RNA in situ) PMID:15304339; (embryonic stage 7, RNA in situ) PMID:15304339; 1 more
- spn-A: (embryonic stage 11, RNA in situ); (embryonic stage 12, RNA in situ)
- spoon: (embryonic stage 11, RNA in situ); (embryonic stage 12, RNA in situ)
- SppL: (embryonic stage 11, RNA in situ); (embryonic stage 12, RNA in situ)
- spri: (embryonic stage 13, RNA in situ) PMID:11231087; (embryonic stage 12, RNA in situ) PMID:11231087; 1 more
- Spt: (embryonic stage 11, RNA in situ); (embryonic stage 12, RNA in situ)
- Spt-I: (embryonic stage 11, RNA in situ); (embryonic stage 12, RNA in situ)
- Src64B: (embryonic stage 11, RNA in situ); (embryonic stage 12, RNA in situ)
- SREBP: (embryonic stage 12, RNA in situ); (embryonic stage 11, RNA in situ)
- Srg2: (embryonic stage 12, RNA in situ); (embryonic stage 11, RNA in situ)
- srl: (embryonic stage 12, RNA in situ); (embryonic stage 11, RNA in situ)
- srp: (embryonic stage 8, RNA in situ) PMID:8187633; (gastrula stage, RNA in situ) PMID:8187633; 6 more
- Srp19: (embryonic stage 12, RNA in situ); (embryonic stage 11, RNA in situ)
- Srp68: (embryonic stage 11, RNA in situ); (embryonic stage 12, RNA in situ)
- SRPK: (embryonic stage 12, RNA in situ); (embryonic stage 11, RNA in situ)
- SrpRalpha: (embryonic stage 11, RNA in situ); (embryonic stage 12, RNA in situ)
- Ssdp: (embryonic stage 12, RNA in situ); (embryonic stage 11, RNA in situ)
- Stat92E: (embryonic stage 11, RNA in situ); (embryonic stage 12, RNA in situ)
- stau: (embryonic stage 12, RNA in situ); (embryonic stage 11, RNA in situ)
- step: (embryonic stage 11, RNA in situ); (embryonic stage 12, RNA in situ)
- stich1: (embryonic stage 8, RNA in situ) PMID:11102367
- Stim: (embryonic stage 10, RNA in situ) PMID:18950512; (embryonic stage 11, RNA in situ) PMID:18950512; 3 more
- Stoml2: (embryonic stage 12, RNA in situ); (embryonic stage 11, RNA in situ)
- Stt3B: (embryonic stage 11, RNA in situ); (embryonic stage 12, RNA in situ)
- stumps: (embryonic stage, RNA in situ) PMID:9809073
- stwl: (embryonic stage 11, RNA in situ); (embryonic stage 12, RNA in situ)
- su(Hw): (embryonic stage 11, RNA in situ); (embryonic stage 12, RNA in situ)
- Su(P): (embryonic stage 12, RNA in situ); (embryonic stage 11, RNA in situ)
- Su(var)205: (embryonic stage 11, RNA in situ); (embryonic stage 12, RNA in situ)
- Su(var)3-7: (embryonic stage 11, RNA in situ); (embryonic stage 12, RNA in situ)
- sud1: (embryonic stage 11, RNA in situ); (embryonic stage 12, RNA in situ)
- Syb: (embryonic stage 13, RNA in situ) PMID:8406010
- Syx17: (embryonic stage 12, RNA in situ); (embryonic stage 11, RNA in situ)
- Syx1A: (embryonic stage, RNA in situ) PMID:7834751
- Taf10b: (embryonic stage 9, immunohistochemistry) PMID:10669741
- Tailor: (embryonic stage 11, RNA in situ); (embryonic stage 12, RNA in situ)
- tapas: (embryonic stage 12, RNA in situ); (embryonic stage 11, RNA in situ)
- Tapdelta: (embryonic stage 12, RNA in situ); (embryonic stage 11, RNA in situ)
- Taz: (embryonic stage 11, RNA in situ); (embryonic stage 12, RNA in situ)
- TBC1D23: (embryonic stage 12, RNA in situ); (embryonic stage 11, RNA in situ)
- TBC1d7: (embryonic stage 11, RNA in situ); (embryonic stage 12, RNA in situ)
- TBPH: (embryonic stage 11, RNA in situ); (embryonic stage 12, RNA in situ)
- Ten-m: (embryonic stage 9, immunohistochemistry) PMID:8070401; (embryonic stage 8, immunohistochemistry) PMID:8070401
- Tep4: (embryonic stage 11, RNA in situ); (embryonic stage 12, RNA in situ)
- TER94: (embryonic stage 11, RNA in situ); (embryonic stage 12, RNA in situ)
- TFAM: (embryonic stage 12, RNA in situ); (embryonic stage 11, RNA in situ)
- Tfb5: (embryonic stage 11, RNA in situ); (embryonic stage 12, RNA in situ)
- TfIIA-S (Transcription-factor-IIA-S): (embryonic stage 12, RNA in situ); (embryonic stage 11, RNA in situ)
- TfIIB: (embryonic stage 11, RNA in situ); (embryonic stage 12, RNA in situ)
- TfIIFalpha (Transcription factor IIFalpha): (embryonic stage 11, RNA in situ); (embryonic stage 12, RNA in situ)
- TfIIS: (embryonic stage 12, RNA in situ); (embryonic stage 11, RNA in situ)
- TH1: (embryonic stage 11, RNA in situ); (embryonic stage 12, RNA in situ)
- ThrRS: (embryonic stage 11, RNA in situ); (embryonic stage 12, RNA in situ)
- Tif-IA: (embryonic stage 11, RNA in situ); (embryonic stage 12, RNA in situ)
- Tim10: (embryonic stage 14, RNA in situ); (embryonic stage 14, RNA in situ) PMID:15834142; 12 more
- Tim9a: (embryonic stage 11, RNA in situ); (embryonic stage 12, RNA in situ)
- tko: (embryonic stage 12, RNA in situ); (embryonic stage 11, RNA in situ)
- tkv: (embryonic stage 17, RNA in situ) PMID:7958946; (embryonic stage 11, RNA in situ); 7 more
- Tm1: (early extended germ band stage, RNA in situ) PMID:7958428; (embryonic stage 15, in situ reporter) PMID:7958428; 26 more
- TM9SF2 (Transmembrane 9 superfamily protein member 2): (embryonic stage 12, RNA in situ); (embryonic stage 11, RNA in situ)
- Tmep: (embryonic stage 12, RNA in situ); (embryonic stage 11, RNA in situ)
- Tom20 (Translocase of outer membrane 20): (embryonic stage 11, RNA in situ); (embryonic stage 12, RNA in situ)
- Tom40 (Translocase of outer membrane 40): (embryonic stage 11, RNA in situ); (embryonic stage 12, RNA in situ)
- Tom70: (embryonic stage 12, RNA in situ); (embryonic stage 11, RNA in situ)
- tral: (embryonic stage 11, RNA in situ); (embryonic stage 12, RNA in situ)
- Tre1: (embryonic stage 11, RNA in situ); (embryonic stage 12, RNA in situ)
- Treh: (embryonic stage 12, RNA in situ); (embryonic stage 11, RNA in situ)
- Trim9: (embryonic stage 11, RNA in situ); (embryonic stage 12, RNA in situ)
- Trl: (embryonic stage 11, RNA in situ); (embryonic stage 12, RNA in situ)
- Trm1 (tRNA methyltransferase 1): (embryonic stage 12, RNA in situ); (embryonic stage 11, RNA in situ)
- Trm7-32: (embryonic stage 11, RNA in situ); (embryonic stage 12, RNA in situ)
- Trmt6: (embryonic stage 12, RNA in situ); (embryonic stage 11, RNA in situ)
- Ts: (embryonic stage 12, RNA in situ); (embryonic stage 11, RNA in situ)
- Tsp: (embryonic stage 12, RNA in situ); (embryonic stage 11, RNA in situ)
- Tsp96F: (embryonic stage 11, RNA in situ); (embryonic stage 12, RNA in situ)
- tst: (embryonic stage 12, RNA in situ); (embryonic stage 11, RNA in situ)
- Ttd14: (embryonic stage 12, RNA in situ); (embryonic stage 11, RNA in situ)
- ttk: (embryonic stage 14, RNA in situ) PMID:2104801; (embryonic stage 11, RNA in situ) PMID:2104801; 15 more
- TTLL4B: (embryonic stage 11, RNA in situ); (embryonic stage 12, RNA in situ)
- TTLL5: (embryonic stage 12, RNA in situ); (embryonic stage 11, RNA in situ)
- ttm50: (embryonic stage 11, RNA in situ); (embryonic stage 12, RNA in situ)
- tw: (embryonic stage 10, RNA in situ) PMID:15271988
- twi: (extended germ band stage, in situ reporter) PMID:1648449
- twr: (embryonic stage 12, RNA in situ); (embryonic stage 11, RNA in situ)
- U3-55K: (embryonic stage 12, RNA in situ); (embryonic stage 11, RNA in situ)
- Uba2: (embryonic stage 11, RNA in situ); (embryonic stage 12, RNA in situ)
- Uck: (embryonic stage 11, RNA in situ); (embryonic stage 12, RNA in situ)
- Ufc1: (embryonic stage 11, RNA in situ); (embryonic stage 12, RNA in situ)
- Ugt37D1: (embryonic stage 12, RNA in situ); (embryonic stage 11, RNA in situ)
- Unc-115a: (embryonic stage 12, RNA in situ); (embryonic stage 11, RNA in situ)
- und: (embryonic stage 12, RNA in situ); (embryonic stage 11, RNA in situ)
- Uqcc1: (embryonic stage 12, RNA in situ); (embryonic stage 11, RNA in situ)
- UQCR-6.4: (embryonic stage 12, RNA in situ); (embryonic stage 11, RNA in situ)
- UQCR-C1: (embryonic stage 11, RNA in situ); (embryonic stage 12, RNA in situ)
- UQCR-C2: (embryonic stage 11, RNA in situ); (embryonic stage 12, RNA in situ)
- Urod: (embryonic stage 11, RNA in situ); (embryonic stage 12, RNA in situ)
- ush: (embryonic stage 8, RNA in situ) PMID:10861002
- Usp5: (embryonic stage 12, RNA in situ); (embryonic stage 11, RNA in situ)
- Vav: (embryonic stage 12, RNA in situ); (embryonic stage 11, RNA in situ)
- Vha100-2 (Vacuolar H[+] ATPase 100kD subunit 2): (embryonic stage 11, RNA in situ); (embryonic stage 12, RNA in situ)
- Vha26: (embryonic stage 11, RNA in situ); (embryonic stage 12, RNA in situ)
- Vha36-1: (embryonic stage 11, RNA in situ); (embryonic stage 12, RNA in situ)
- Vha44: (embryonic stage 11, RNA in situ); (embryonic stage 12, RNA in situ)
- Vha68-1: (embryonic stage 12, RNA in situ); (embryonic stage 11, RNA in situ)
- Vha68-2: (embryonic stage 11, RNA in situ); (embryonic stage 12, RNA in situ)
- Vha68-3 (Vacuolar H[+] ATPase 68kD subunit 3): (embryonic stage 11, RNA in situ); (embryonic stage 12, RNA in situ)
- VhaAC39-1: (embryonic stage 12, RNA in situ); (embryonic stage 11, RNA in situ)
- VhaAC45: (embryonic stage 12, RNA in situ); (embryonic stage 11, RNA in situ)
- VhaM9.7-b: (embryonic stage 11, RNA in situ); (embryonic stage 12, RNA in situ)
- VhaSFD: (embryonic stage 12, RNA in situ); (embryonic stage 11, RNA in situ)
- vig: (embryonic stage 11, RNA in situ); (embryonic stage 12, RNA in situ)
- vito: (embryonic stage 11, RNA in situ); (embryonic stage 12, RNA in situ)
- vls: (embryonic stage 11, RNA in situ); (embryonic stage 12, RNA in situ)
- Vps35: (embryonic stage 12, RNA in situ); (embryonic stage 11, RNA in situ)
- vtd: (embryonic stage 12, RNA in situ); (embryonic stage 11, RNA in situ)
- wal: (embryonic stage 11, RNA in situ); (embryonic stage 12, RNA in situ)
- wcd: (embryonic stage 12, RNA in situ); (embryonic stage 11, RNA in situ)
- wdn (wings down): (embryonic stage 12, RNA in situ); (embryonic stage 11, RNA in situ)
- Wdr33: (embryonic stage 11, RNA in situ); (embryonic stage 12, RNA in situ)
- whd: (embryonic stage 11, RNA in situ); (embryonic stage 12, RNA in situ)
- wls: (embryonic stage 12, RNA in situ); (embryonic stage 11, RNA in situ)
- wmd: (embryonic stage 11, RNA in situ); (embryonic stage 12, RNA in situ)
- Wnt10: (embryonic stage 12, RNA in situ) PMID:11335117; (embryonic stage 11, RNA in situ) PMID:11335117
- WRNexo: (embryonic stage 11, RNA in situ); (embryonic stage 12, RNA in situ)
- wun: (embryonic stage 10, RNA in situ) PMID:11222152; (embryonic stage, RNA in situ) PMID:8985246
- wun2 (wunen-2): (embryonic stage 10, RNA in situ) PMID:11222152
- x16: (embryonic stage 12, RNA in situ); (embryonic stage 11, RNA in situ)
- yem: (embryonic stage 11, RNA in situ); (embryonic stage 12, RNA in situ)
- YME1L: (embryonic stage 11, RNA in situ); (embryonic stage 12, RNA in situ)
- yuri (yuri gagarin): (embryonic stage 11, RNA in situ); (embryonic stage 12, RNA in situ)
- ZAP3: (embryonic stage 12, RNA in situ); (embryonic stage 11, RNA in situ)
- Zasp52: (embryonic stage 12, RNA in situ); (embryonic stage 11, RNA in situ)
- Zfrp8: (embryonic stage 11, RNA in situ); (embryonic stage 12, RNA in situ)
- zip: (embryonic stage 11, RNA in situ); (embryonic stage 12, RNA in situ)
- zld: (embryonic stage 12, RNA in situ); (embryonic stage 11, RNA in situ)
- Zn72D: (embryonic stage 12, RNA in situ); (embryonic stage 11, RNA in situ)
- ZnT41F: (embryonic stage 11, RNA in situ); (embryonic stage 12, RNA in situ)
- ZnT63C: (embryonic stage 12, RNA in situ); (embryonic stage 11, RNA in situ)
- zuc: (embryonic stage 11, RNA in situ); (embryonic stage 12, RNA in situ)
